GAD Gene-Disease Associations
Organism: Homo sapiens
Source: Harmonizome
Gene-disease associations curated from genetic association studies

TNFAIP3 (lupus erythematosus, systemic; nephritis; systemic lupus erythematosus; disease cluster belonging to disease group immune (Genetic Association Database))
KRT6A (pachyonychia congenita types 1 and 2; disease cluster belonging to disease group other (Genetic Association Database))
MTHFR (bone resorption; fractures, bone; disease cluster belonging to disease group metabolic (Genetic Association Database))
TP53 (carcinoma, squamous cell; cell transformation, neoplastic; laryngeal neoplasm; laryngeal neoplasms; squamous cell carcinoma; disease cluster belonging to disease group cancer (Genetic Association Database))
BRAF (adenocarcinoma; adenoma; colorectal neoplasms; disease cluster belonging to disease group cancer (Genetic Association Database))
ITGA2, ITGA2B, ITGB1, VWF (myocardial infarction; stroke, ischemic; disease cluster belonging to disease group cardiovascular (Genetic Association Database))
GIPC1, TP53I3 (lung cancer; breast cancer; disease cluster belonging to disease group cancer (Genetic Association Database))
IL1B (dyspepsia; stomach neoplasms; stomach ulcer; stomach; ulcer; disease cluster belonging to disease group cancer (Genetic Association Database))
HBB (alpha thalassemia; alpha-thalassemia; anemia, sickle cell; sickle cell anemia; disease cluster belonging to disease group unknown (Genetic Association Database))
ACE, AGT (brain infarction; brain ischemia; cerebrovascular disorders; hypertension; leukoaraiosis; disease cluster belonging to disease group neurological (Genetic Association Database))
ADH1C (aerodigestive tract cancers; disease cluster belonging to disease group cancer (Genetic Association Database))
HLA-A, HLA-B, IL1A, TNF (periodontal attachment loss; periodontitis; disease cluster belonging to disease group infection (Genetic Association Database))
BRCA1, BRCA2 (fallopian tube neoplasms; neoplasm invasiveness; peritoneal neoplasms; disease cluster belonging to disease group cancer (Genetic Association Database))
ESR1 (alzheimer disease; atrophy; dementia;; disease cluster belonging to disease group neurological (Genetic Association Database))
APOE (alzheimer disease; aphasia; atrophy; syndrome; disease cluster belonging to disease group neurological (Genetic Association Database))
GCGR (body mass; adiposity; disease cluster belonging to disease group metabolic (Genetic Association Database))
IL1B, IL1RN, TNF (stomach cancer; gastritis; disease cluster belonging to disease group cancer (Genetic Association Database))
MBL2 (fetal growth retardation; hellp syndrome; intrauterine growth retardation; pre-eclampsia; disease cluster belonging to disease group unknown (Genetic Association Database))
ACE, AGT, AGTR1 (coronary stenosis; recurrence; disease cluster belonging to disease group cardiovascular (Genetic Association Database))
TP53 (carcinoma, squamous cell; penile neoplasms; disease cluster belonging to disease group cancer (Genetic Association Database))
MTHFR, MTR, SLC19A1 (coronary artery disease; folic acid deficiency; disease cluster belonging to disease group cardiovascular (Genetic Association Database))
SLC6A3 (schizophrenia; methamphetamine abuse; disease cluster belonging to disease group psych (Genetic Association Database))
NNMT (heart defects, congenital; hyperhomocysteinemia; prenatal exposure delayed effects; disease cluster belonging to disease group cardiovascular (Genetic Association Database))
C4BPA (hemolytic-uremic syndrome; kidney failure, acute; disease cluster belonging to disease group hematological (Genetic Association Database))
IL10 (interleukin-10 response after cardiopulmonary bypass.; disease cluster belonging to disease group other (Genetic Association Database))
APOE (diabetes mellitus type ii; diabetes mellitus, type 2; hypercholesterolemia; disease cluster belonging to disease group metabolic (Genetic Association Database))
F2, F5, MTHFR (coronary disease; coronary heart disease; hyperhomocysteinemia; pulmonary embolism; pulmonary embolisms; syndrome; thrombophilia; disease cluster belonging to disease group cardiovascular (Genetic Association Database))
ITGA2, ITGA2B, ITGB3 (metabolism disorders; myocardial infarction; stroke, ischemic; disease cluster belonging to disease group metabolic (Genetic Association Database))
BMP2, HFE (iron burden; disease cluster belonging to disease group metabolic (Genetic Association Database))
HTR2C (schizophrenia ; metabolic syndrome; disease cluster belonging to disease group metabolic (Genetic Association Database))
